glomerulosclerosis
Homo sapiens, Harmonizome dataset GeneRIF Biological Term Annotations

A clinicopathological syndrome or diagnostic term for a type of glomerular injury that has multiple causes, primary or secondary. Clinical features include PROTEINURIA, reduced GLOMERULAR FILTRATION RATE, and EDEMA. Kidney biopsy initially indicates focal segmental glomerular consolidation (hyalinosis) or scarring which can progress to globally sclerotic glomeruli leading to eventual KIDNEY FAILURE. (Experimental Factor Ontology, EFO_0004236)

Set type: biological term
Association: gene-biological term associations from literature-supported statements describing functions of genes
Measurement: association by literature curation

Genes (70):
ACE ACTN4 AGT AGTR1 APOE APOL1 ARHGAP24 ATP6AP2 C5 CCL2 CCN2 CD2AP CD80 CLDN1 COL4A3 COL4A4 COL4A5 CTNNB1 CYP11B2 EYA1 FN1 GH1 GIPR GNA12 GREM1
IGFBP1 IGFBP3 IL10 IL6 ILK INF2 ITGA3 ITGB1 ITGB3 LAMB2 LCN2 LMX1B MAGI1 MET MIR186 MIR30A MLXIPL MYH9 MYO1E NPHS1 NPHS2 NPNT NXF5 PAX2 PDSS2
PLAUR PLCE1 PODXL PTPRU RAP1GAP S100A4 SCARB2 SDK1 SERPINE1 SLC12A1 SMAD1 SMAD2 SMAD3 SRC SYNPO TGFB1 TNF TRPC6 VEGFA WT1
